Placenta
Homo sapiens, Enrichr library Human Gene Atlas

Set type: genes expressed above or below average in a tissue or tissue sample
Resource: http://biogps.org/downloads/

Genes (404):
S100P, FAM162B, GULP1, HDAC5, DDB1, UBE2A, AHR, CD34, TFAP2C, EFS, MLLT1, EZR, C2orf72, CD200, PSG3, PLAC1, TRPV6, AZIN1, ABLIM3, ADM, CD59, CTSL, MAN1A2, CD46, PTPN23,
SLC9A1, SLC29A3, DEDD, KLK9, MMP11, ST3GAL4, TACC2, BMP1, IFI6, CEMIP2, FLJ11292, UCK2, ADAMTSL4, SLC16A4, LGR5, MAN1C1, SLC7A4, FAM13A, TUSC3, STS, OLFML2B, DLG5, MAGEA8, TGM2, TEAD3,
TRIM62, PHLDA2, F13A1, C1orf115, LYVE1, GADD45G, ADAM12, LAMC3, HSPB8, PDLIM5, GNE, EMC1, GAA, CSH1, PSG2, NOTCH3, CAPN3, PSG11, RHBDF1, TM9SF1, PSG6, BCAR3, FSTL3, CGA, PAPPA2,
CD164, SLC2A1, BGN, SMAD7, CDYL2, DUSP9, SPINT1, HSD3B1, ENG, FLJ13744, PLAU, ARNT, SLC22A11, MAOA, TREML2, TGOLN2, GRHL2, DEGS1, IDO1, C1QTNF6, STAT5B, SYDE1, SLC39A8, EXPH5, ADGRG6,
SERPINE2, SEMA3B, DUSP4, SLC23A2, KAT5, WFDC1, CPZ, DLK1, FZD10, PKIB, GLG1, PIGO, RBMS2, CISH, ATP8B2, ABTB2, LNPEP, MEAK7, HEXB, PLEKHG6, PXDC1, MAN2C1, MAFF, IGFBP3, HPSE,
SLC40A1, SNX33, MFSD2A, GPC3, GATA3, C2CD3, RASA1, LEPROT, SMAGP, ESRP2, ANKS1A, GCM1, HSD17B1, GDPD5, TFPI2, AFF1, DCUN1D3, WNT2, LY6G6C, PGAP6, HTRA1, WNT5A, TPPP3, PLAGL1, GANAB,
DNAJB9, THBD, TGFBR3, PSG5, ARHGAP17, PDZD2, FN1, PDXK, ATF3, ESAM, FBLN1, FBN2, COBLL1, TCHH, ST3GAL6, C5orf15, ZDHHC5, CLN3, PGAP3, EPS8L1, PGF, SH3TC2, CDYL, ENSA, ALPG,
EBI3, SLC44A2, SNAP23, SLC38A9, CPM, CRIM1, EP300, HSD11B2, SLC35A2, SLC17A5, FURIN, HEXIM1, SIGLEC6, HSD17B2, TFPI, SLC49A4, PROSER1, RALY, ITGA5, TWIST1, FNDC3B, SEMA3G, ANXA4, LGALS14, EGFL6,
MS4A4A, DAG1, DLX4, LRRC1, TSPAN18, PRG2, PGCKA1, ALDH3B2, NIBAN2, LGMN, TAC3, TRAM2, CLEC1A, SERPINB9P1, INSR, RYBP, PIP5K1A, GPNMB, BZW2, ARID3A, HMGB3P1, DAPK1, ATP10D, TM9SF2, PSG4,
STK3, SLCO2A1, COL4A2, GPR151, PIK3C2B, E2F6, PPARD, NLRP2, DLX5, PSG7, SLC19A3, VAV3, EGFLAM, HBE1, ZNF750, MEX3D, MOGS, CD93, COLEC12, ISM2, SOWAHC, FADS3, ENDOU, PDE4DIP, COL4A1,
SIAH1, MMRN2, EFCAB14, PTPRF, PCDH1, SYNPO, EPHB2, FOLR2, ACVR2B, SEC22B, MYO5B, PROCR, SLC30A2, SQSTM1, UBALD1, ITIH5, GBA1LP, HPGD, SORT1, LTBP1, PRSS8, NCSTN, SLC19A2, EVA1B, LIMK2,
FRZB, HOPX, EFHD1, IGF2BP3, CREB3L2, XAGE2, NR2F6, CRH, CLTB, APOLD1, PLTP, TUFT1, GM2A, EPYC, CEBPB, RTL9, MICALL1, SOX13, DVL3, MSX2, SGPP1, JAM2, MTMR4, ALPP, PHACTR1,
EVA1A, AOC1, CSF1R, PRKCZ, CDKN1C, NECTIN3, THSD7A, COL27A1, CRYBG1, CAPN6, CYB5R1, GATA2, COL15A1, P2RY6, TFAP2A, CYP19A1, LGALS13, GLRX, PSG9, TIMP3, HMGB3, IGSF3, ZC3H6, KRT86, IGFBP1,
VGLL1, VGLL3, RHOBTB1, CDH5, BPGM, TNS3, CRYBG2, SVEP1, GABRE, PAPPA, TRIM25, EXT2, ERBB2, AMFR, RHOBTB3, GSE1, ERV3-1, PPP1R13L, RBMS1, PPP1R3B, OSBP, PECAM1, JADE3, LEP, PSG1,
MYLIP, CD55, HES1, TIMP2, MEST, CSH2, FCGR2C, PLXND1, SLC5A6, KISS1, FCGR2B, PEG10, BET1, KRT24, IL33R, PLEKHA6, F11R, GH2, AGTR1, CSHL1, PLAC4, REEP5, PDPN, INHBA, EGFR,
SPTLC3, OLR1, TMEM139, TNFAIP1, TENT5A, FLT4, TBX3, PAGE4, H19, ADCY3, SDC1, TMEM54, PTGES, SLC6A2, FAM156A, SERPINB2, NOS3, EPAS1, INSL4, MORC4, GARRE1, CHSY1, TINAGL1, DAB2, MARCKS,
PP14571, SLC22A5, B3GNT3, PRKAG2
